GO term: epithelial to mesenchymal transition involved in coronary vasculature morphogenesis
Species: Gallus gallus
Database: Gene Ontology annotations
Description: A transition where a cardiac epithelial cell loses apical/basolateral polarity, severs intercellular adhesive junctions, degrades basement membrane components and becomes a migratory mesenchymal cell that will contribute to the shaping of the coronary vasculature.
Identifier: GO:0003201
Parent terms: is a cardiac epithelial to mesenchymal transition; part of coronary vasculature morphogenesis
Aspect: biological process
Evidence codes: IMP mutant phenotype

Genes annotated directly (1):
- BVES (blood vessel epicardial substance): involved in, IMP (occurs in proepicardium) PMID:11493530
